Organism: Homo sapiens
Source: TFLink, small- and large-scale evidence (part 2 of 2)

Targets, continued:
RRP9, CTTNBP2, TREX1, ZDHHC8, MTIF2, CRYZL1, MSANTD4, KPNA6, MT-ND2, APOM, SLC26A6, UBE2T, COPS9, BRINP2, IGF1R, ESRP2, PROSER1, XRN2, IKZF4, TLNRD1, CLMP, ZC3H13, KIF5C, CYB5R4, TMEM63B,
FAM174A, RNF43, CYP39A1, REV3L, HAUS5, SPNS2, PPP6R1, ZNF761, DEFB129, REPIN1, DDX55, SREK1, FBXO21, ANKHD1, LCN15, ZMYND12, VRK3, BCAN, KBTBD4, AKR1E2, NUMB, SCNN1A, NDUFAF4, SPAG9, MIER1,
STK10, PKMYT1, LEKR1, SMDT1, PTPRK, FST, SLC6A9, SELL, SP110, RNF31, NECTIN2, ESYT2, GPR84, ZWILCH, ERVK3-1, MED15, RNPEP, EFTUD2, NUP93, WDR54, ZNF266, PRUNE1, ARHGEF12, LHX9, ILRUN,
RBM10, ORC5, PDE4D, PIN4, PPP2R2D, RSU1, DMTN, PPOX, SALL1, CCDC86, KLK4, CTXN2, GABRA4, SPC25, NRP1, CCND3, CWC25, NONO, DDX50, MXI1, RBM11, B3GNT5, CNIH3, ABR, ATMIN,
LRRC59, AGL, MEIS1, PCDH8, NDE1, MORC2, COX17, AK5, ESF1, TSPAN10, LARS2, CDK4, ARMH2, ZBTB35, LHX2, UNC5B, PHAX, EXOC6B, C8orf34, SEPTIN7, MASP1, LRP2BP, TXNDC9, CACNA1A, HIPK3,
ANXA2R, KCNK1, TEX38, WSB2, SENP7, CBR4, CFAP144, KATNB1, GBP7, GRK2, SFMBT1, RBM43, TGFB1I1, ETV5, IFNB1, ABHD17C, DAPK3, DLK2, SPHK2, EYS, ADAMTS3, NIP7, TBCD, RNF32, PGBD2,
CDK13, C7orf25, F2RL2, GPT2, HOXA9, SFXN2, TMEM268, LYPLA2, DCDC2, DYRK4, RNF38, TULP3, SPCS1, BIRC6, ANTXR1, ZNF562, DHX58, USP44, ZHX1-C8orf76, CUL4B, SPTB, NUTM1, MGST3, TAPT1, HERC1,
CAST, NME3, GNAI1, CMC2, WDFY3, TLE1, RELCH, SLC4A1AP, STK11IP, ALDH3A2, VARS2, NOC3L, GLRX, SNX13, YWHAE, ITGAL, UTS2B, NLK, HNRNPH2, MS4A18, RAI14, RAD52, ARRDC3, SLC50A1, ZNF558,
DUSP6, LRRK1, TRIM23, PROKR1, HOXA11, TMA16, RAB5C, NBPF14, TAF8, ZNF223, SLC18B1, NDUFS4, MMP16, DNTTIP1, PPP1R8, ECE1, RUVBL1, LDB1, CD37, SP140L, RAPGEF3, PRPS1, CAMLG, SIAH1, TIGD4,
NHLRC2, GFOD1, BST1, CHCHD1, FAM184A, PROX1, DDX49, ACER3, TATDN1, RNF4, GOT2, LMNA, CYSTM1, PRNP, FERMT2, ALDOA, C1D, ZYG11B, DYRK3, PPCS, AUNIP, UBE2E1, TNFRSF10B, POFUT4, LSM5,
SUCLG1, TEX2, CCDC47, TAX1BP1, LASP1, TTI2, FBXL8, DLST, CCR10, FIZ1, EVI5L, LRRC4C, GPRC5A, PRKAG1, FBXO31, FN1, HEG1, IL1RAP, SLC1A5, POMP, COASY, NSUN5, NR1D1, OAS1, UBE2D3,
RUNX1, RAD9B, IPO5, TOM1L2, TM2D3, KAT2B, ALG1, LHX1, DYRK2, ZW10, TEX30, CTDSPL, PNRC1, DCTD, SLC15A1, ANKRD52, TCERG1, OTUB1, FRAS1, SLC6A12, ZNF575, TBC1D9, PIGT, PSAP, RPS9,
KAT6B, ZNF561, PHC1, UBE2I, GGNBP2, EARS2, ASF1A, NT5DC2, TAF1A, FOXG1, TAMM41, SYF2, STMN1, NCBP1, TXNRD2, PINK1, MRPL44, SETD9, DENND3, YWHAZ, TENM3, TINAGL1, ZNF280D, FIGNL1, TRIM21,
HSD17B14, SNX7, SSB, MRO, SEMA6A, DERL3, IGFBP5, MYCBP, TFPI2, SEMA4D, CHD9, PSME1, PAN3, CFAP96, SNAP23, DRC8, ADD1, TP53TG5, SNX11, PKIG, ERBB4, HMOX2, WHAMM, PRKG1, STX3,
OTX1, TMEM179B, MET, TSC22D3, PTPN14, NTS, TPM3, PSMB5, MAST2, DNAJC28, VCAN, ARHGEF10L, NUP35, CD320, ZNF609, TBC1D7, MDM4, ADCK1, YDJC, PLAUR, DSE, PAIP2, TEAD2, CRHR1, TRMT10A,
MRPL58, GPR37, MFHAS1, ZNF821, ACSS2, HSPA4L, BRIP1, TERF2IP, SLC25A23, ASB3, ZNF396, AARSD1, LCLAT1, NRDC, CASP1, ERAP1, ZNF704, CD55, TEDC2, CLBA1, RAD51B, HOXD10, SLC2A4, PLEKHG5, OSBP2,
PMEL, UNC45A, PTPRF, EZH2, CCL27, DDA1, C2orf42, DIABLO, MDK, SLC25A37, FBXO11, KRIT1, PLK2, XPOT, RIPOR3, CFAP298-TCP10L, TBC1D24, XPO6, C12orf76, BAG2, KPNA5, SLAIN2, LRRC57, H2BC12, CRYBG2,
TFRC, HIGD2A, CARINH, ERV3-1, SGK3, BACH2, LCOR, CLSTN3, PRPF40A, TTC9B, SNRNP35, GRIA3, ALG5, PHF10, SLC41A2, DCLRE1B, SEL1L3, MRPS23, ACAA2, CCL2, VWA5B1, ARHGEF17, RCN2, KIF3B, POLR3B,
NDUFS7, TRIO, SIRPG, ELF1, ZBTB7B, NDUFAF6, TLCD2, UBTD2, PLEKHA5, GLIPR1L2, GPN3, ATP9B, STARD9, PPFIA3, MRTO4, GPM6A, OTUD3, NHS, IL34, FAM81A, MALSU1, YY1, SMARCA2, KIF20B, RFX4,
SAXO5, SLC1A1, FBLN1, CDC50A, GBF1, NUP42, TMEM62, SYK, PTGER4, OTUD5, TMED9, CEACAM19, AKAP1, RPL3, COX6B1, PCDH17, POLR1B, CAPS2, COMMD3-BMI1, GPX8, MED7, C1orf216, UBXN6, PIK3R3, MYO6,
C19orf47, MAPKAPK3, NCBP2, CSF1, FBRS, ANKRD24, DPYSL2, C5orf15, HACD3, NRIP1, TSPYL2, RBBP6, ASNS, SELENOH, RMDN3, STRN4, PHACTR3, QRSL1, AQP7, CEP170, COG4, ADCY4, DUSP22, LAMP1, SEH1L,
CHTOP, NECTIN1, ZMAT2, DGKD, STK25, RPL10A, ITGA5, RACK1, SERINC4, DCAF17, DST, RBPJL, ZNF581, CDKN2C, C4BPB, KCTD9, ILF2, DLGAP4, KLHDC2, CXCL12, RAB4B, ING3, DUSP4, IFFO1, MYL6B,
RCHY1, HMBOX1, BET1L, UBE4B, HDLBP, CDIP1, ADAMTSL1, PKN3, KCNG1, FHOD1, TLL2, DNAJC10, SALL2, TANGO2, ANO7, ZNF786, ITSN1, RAB12, EIF4EBP2, COA3, TNFAIP1, IKBKE, MAPK1, MCEE, AKIRIN2,
USP53, MAPKBP1, ETS1, TOP2A, RAD1, RNFT1, ZNF207, LMAN2, INPP5B, HES1, COX7C, DDX59, GPR101, GATAD1, PLXNC1, QPCT, SHLD1, PDRG1, SETD7, BCAS2, AZIN1, CNPY4, RPL31, ANKRA2, SPAG7,
SEPTIN2, C3orf52, NUP210, LZTFL1, ZFHX4, MCFD2, CAMK2G, TUBG1, PSMG3, TGFBR2, CSN1S1, MAN2A2, RPP30, PAX9, FRMD4B, DHX16, TMEM33, TRAPPC2, ANO5, DLEU1, ELP4, EMILIN2, DEDD2, IMMP1L, CBX3,
MLKL, ZDHHC24, ARF1, MARCHF6, PPP1R37, TTYH2, PUM2, EFNA4, PCBP4, CACHD1, ZNF329, CCNE2, PMM1, ZNF841, DONSON, MSI2, TOR1A, BARHL1, PDE1A, RPLP1, BIVM, MAGT1, KANK2, ZSCAN9, MLST8,
ZDHHC22, ZBTB20, EZR, ARMH4, PGBD4, PTPN4, COQ8B, ATP1B3, TPR, SLC25A42, TNNC1, AP1S3, TYSND1, PDS5A, ERVW-1, DDX17, MELTF, TAF15, AURKA, SECTM1, ODC1, DKK1, TFCP2, SLC25A46, PNISR,
TANK, WARS1, C10orf67, NPL, ANGPT2, SNRPD1, IMPDH1, RCN1, SFMBT2, GPAM, VCPKMT, DNAJB11, C5orf22, VMAC, FHAD1, GRIN2A, TSPAN5, HSPA6, TPST1, ADAMTS7, UNC13A, GPANK1, STK3, PIK3C2A, COL17A1,
MRPL19, NLGN2, CELF4, TOMM6, TENT2, DERL2, NREP, KIFC2, BCOR, DCAF12, WDR75, FGD4, SP2, RBM25, ALPK1, ZNF322, CMC4, CARMIL1, GOSR2, MYB, DNAJC8, CCHCR1, ABT1, UMODL1, COQ8A,
HOXB8, NIT1, TET2, LGR4, PHF1, RYR1, PSMD13, TRIM62, ASAP3, KHDRBS1, CEP57L1, RIGI, STAT1, IK, GNL3, WASHC5, POLR3G, TPM1, NCKIPSD, GUK1, MAP3K20, TMEM143, SYNPO2, BET1, SCN1B,
PLK3, SUN1, PHB1, TSPAN15, ISOC2, DLX3, SYT12, BIN1, MRPL34, SPCS3, GULP1, FMO5, KCNC2, EFCAB13, GGPS1, RABGGTB, RAD50, PRR5L, ZNF580, KRTCAP3, CNTLN, EEIG2, SOCS7, SDF2, BMERB1,
KCNK15, MFAP4, PCSK5, NDUFA5, RPL27, JTB, NDUFS5, ZBTB45, ARL15, PRDX2, LIPG, FGF7, LIN28B, MOV10, MKS1, TTC29, TRPM4, HACD2, MITF, CAAP1, CHRDL2, TRIM59, TACC2, TRBV20-1, DIXDC1,
UQCC1, IPO7, TMEM267, CCNDBP1, IMPDH2, ARID1B, GIT1, MYO10, DIMT1, LAMA4, SKOR2, FASTKD1, REPS1, UBA3, CAMK4, WDR82, SPRYD4, KMT5C, C14orf119, MECR, MRPS11, PDCD6, SIPA1L3, COX19, VARS1,
C18orf54, RNMT, SLC25A53, ZNF616, DCAF11, DDX52, TMEM50B, ARHGAP5, NDUFC2-KCTD14, LRIG2, CSPP1, FTSJ3, COX11, ARFIP1, MDH2, ADGRE5, EIF2B1, GOLGA3, FOXJ3, AGTPBP1, PRR14, ZNF394, SOHLH2, DNMT3A, CEP85,
THAP1, DOCK7, TXNDC15, PIEZO1, ACADM, OARD1, GORAB, FGF8, IKZF3, FOSL2, FAM53C, ARMH3, SELENOM, CALM1, ALDH1A2, PRR12, EXOSC8, FAAH2, TMEM263, FAH, HNRNPR, SMC5, DHX29, ITGBL1, DDX60,
PIBF1, PHF23, NDUFA6, ZNF710, TM9SF4, FBXO15, CENPK, UBXN11, MIMS1, EGFR, BSCL2, ZMYND11, SPHK1, MSRB3, TPD52L2, GLRA1, AK7, LRRC71, GCKR, FHL1, RPRD1B, RFX3, CD164, UBR4, RASAL2,
RNF2, CCNB3, STRAP, CYB5B, RO60, AHDC1, TTC22, TEN1, WWTR1, MCU, ECHDC2, ZSCAN29, PDE6D, SKA2, IFIT2, PPM1G, C19orf25, WAC, TRAP1, DNAJB4, ZNF689, ZNF335, DRG2, SNRPD3, SGO2,
SF1, VIRMA, MPZL2, ZKSCAN4, GPLD1, SCG3, ZC4H2, ZNF473, RPLP0, SOBP, PLCXD1, TSHR, VTI1A, TMEM168, PTPRG, SPATA20, MFSD6, MBD3, KLHL23, PFN1, TBC1D19, FUCA1, FBXW7, PON2, TUFT1,
SPATA24, OTULIN, PABPC1, USP20, SNX24, NR4A3, ERLN, PRR4, CLIP1, RARA, ARAP3, NRAS, POU6F2, STIM2, C6orf47, SENP8, PURG, PET100, COPS5, IQCH, GANAB, TNPO1, LMO4, LRRC40, RAP2C,
ERH, ACTR6, EGLN3, SH3BGRL3, NFIX, PROP1, DRAM2, NHLRC3, UGGT1, TCF4, ITGAM, CACUL1, CHCHD4, KLHL20, ZNF527, GALNT6, SUPT7L, SPOP, LRRK2, CCT6B, B4GAT1, RNF167, SYTL3, PYROXD1, ZMYM2,
ASGR1, MAP4K1, ZNF627, CCDC102B, MIGA1, WASHC3, ANKRD1, NFRKB, POLE4, PCCB, MPP2, PMAIP1, NUP54, PTCD2, SORBS3, SERBP1, TMEM8B, HSPBAP1, ADNP, ARIH1, GNA13, EPHB6, RHBDF2, SYNGAP1, ACTBL2,
MYO19, ATF1, GET1, SELENOK, CMSS1, PPP1R3B, YRDC, SMG7, PKNOX1, MRPS27, SOX5, POU3F3, GMDS, NMRAL1, EPB41L2, IFNL1, PGA5, TMEM131L, ZIC1, GGT6, STAG1, NBL1, NCBP2L, LRRC45, ATP2B4,
PIERCE2, ADAMTS9, CENPW, PAPLN, JPT2, CSNK1E, CPOX, XRN1, BRSK1, SOCS2, EGR3, PIP4P1, BCAS3, ERG, TNFRSF21, PTCH1, BICC1, ARID4B, NOTCH1, IREB2, TXNL4A, RALGAPB, NDUFAF5, PFAS, TMEM219,
MGAT2, SPAST, RCC2, UNC79, C1orf122, UBQLN4, KLF4, GTF3C6, MCCC2, KANSL1L, RBMXL1, NDRG1, SULF1, KREMEN2, C1QBP, GPATCH8, POLD4, ZNF675, ADAMTS6, ALMS1, CSF2RA, SNAPC2, SLC6A16, PRKCD, DCAF6,
ENDOU, TTC23, CDC42SE1, UNC119B, ZDHHC9, PRIM1, SLC7A8, TRUB2, CDC73, ISYNA1, ZFP62, PHF19, TRIM9, TMC2, TNRC6B, AVL9, METTL26, ARL11, CHAC1, TICRR, ELL2, FIS1, TIA1, RASSF2, KIAA0319L,
MAF1, YME1L1, CPED1, PEX7, CBX8, RGS14, GATAD2A, CRIPT, ALG11, PLA2G4A, MORC3, RPTOR, LRRC8A, SNAP91, ZEB1, MIPEP, FOXP2, CTNND2, PANK3, LMTK2, TP53INP2, KCTD8, TAPBP, GPD2, NPLOC4,
PPM1D, MYOF, SMG6, FANCG, ZNF490, TUBA4A, RRP12, PLTP, FAM20B, CCDC169, CADM1, SGTA, SMIM19, TMEM186, ERC1, ITPR2, VSIG10, JARID2, CDH1, ABHD17B, NFKBIZ, SDCBP2, BOC, CPNE8, HARS1,
SDC2, CTIF, TUBD1, ATL1, RNF146, SMAD1, PTP4A1, GPR176, CENPA, FILIP1, ANAPC7, IGF2BP1, METAP1D, VAMP4, RPS27A, CRTAP, MAP4K3, CDCA2, CEP290, NANOS1, CFAP126, EIF1, HNRNPDL, PCNA, SRSF3,
TMEM52B, UBAP2, SDR39U1, MRPS21, SPAG16, BEX2, NDEL1, TDP1, MRPL9, MON1A, ADD2, RGL1, NUDT15, INPPL1, PHGDH, INSM2, STARD13, ZNF77, SHARPIN, NAPA, EMX1, ZNF395, RAC1, C5orf52, TTC27,
MED20, VMA12, MYL11, ADD3, RDH8, MRPL3, DAB1, JADE2, ZBTB4, SON, MX1, CEP97, FLT3, ARHGEF1, GTF2F2, HRH2, ZNF425, SNX16, C1QTNF6, FBN2, RAB5IF, CCDC71L, PTS, KRI1, CCDC66,
GLP2R, NSMCE2, TOB2, TACO1, WASF1, NUCLEOLIN, NFATC2IP, NRBP1, PDSS1, DCLRE1C, HOXC5, NRL, DDX3X, RUVBL2, LRP8, PLEKHB2, MOCOS, PTPRD, HEXIM1, USP49, OPA1, STPG1, CRKL, PALD1, TZMP1,
OXR1, POLR2H, RBM26, LPXN, GLI1, COPB1, IFITM1, NEK3, CPM, MINDY2, ATOX1, PBRM1, CASC3, METTL22, ZNF219, ZDBF2, OMA1, GTPBP3, SLC19A2, TMEM128, AXIN2, EMD, LAMTOR3, PANK2, MCC,
FEM1B, FERMT1, NNT, HDAC2, MDM2, ZMPSTE24, RIC8B, INHBA, ZNF891, SCAND1, CLPB, TMEM184A, SPTBN1, CAMK1D, SLC20A2, VIM, APCDD1L, WDR1, F2RL1, SCLY, CDK6, CRACD, PDE4B, FASTKD3, PPWD1,
PRELID2, LRIG1, LMO2, TNIK, SCFD1, TFEB, TXNIP, EIF3B, PITPNM2, PRR14L, DLGAP1, IFT122, PCYOX1L, IFT20, PKN2, GOT1, KIF22, ATAD3B, LARP1B, NDUFAB1, BRWD3, OR2AG1, MAD1L1, NDUFC1, CLSTN1,
FAM13A, UBL7, LDLRAD1, EMP1, FER, TMEM218, SRPK1, ABI2, MTMR4, ZNF765, ECM1, COG2, TLR3, APBB2, RAET1E, DGKI, LACTB, AKAP5, NXPH4, MTNAP1, PANK1, SRP19, VXN, ZNF574, ABCD2,
SLC25A22, MAU2, BRF2, ERCC6, BUB1, EBF1, HOXB3, FAM204A, MCM4, SELENOT, DTX3, NDUFS1, AP2B1, TIMM17A, HOXB6, ELOVL1, AASS, INTU, CARD8, NFIC, CASP7, POLR1C, NUDT5, ADAM10, IQGAP1,
ITGB1, APC2, SPAG4, CDC20B, GLI3, YTHDF2, OSCP1, TNFSF9, RAD23B, CCDC33, ZC2HC1C, CLTC, ESYT1, TRIM11, CLIC1, NR1H2, TIMP3, RFXAP, MAP1LC3B, ZNF76, ZNF547, POLL, GPR78, FLT3LG, FRYL,
SMAD7, DNAJC19, CCDC106, CFAP43, TRMT44, SCAMP2, CISD3, MSX2, LNPEP, SLC3A2, PCMT1, MSL1, SCAMP1, ANAPC16, SMURF2, SRP9, H4C1, NUDC, ADRM1, TXNDC12, CASP10, H3-3A, CCDC38, KBTBD2, ZNF485,
SSR4, BCL7A, PIK3C3, ZNF608, HIP1, TMEM140, EXO1, CUEDC2, DMRTA2, NBR1, FA2H, RETREG1, JUP, IL36RN, BRCA1, TSLIG3B, SLC35A2, ZNF793, MARCO, ZBTB9, CISH, CCDC57, PRKAR1A, MRPS18B, ME2,
IPO11, C6orf141, POU4F1, NEDD4, KIF1B, U2AF2, HSPB1, MYOZ2, KANSL3, THOC2, PPP2CA, C5orf34, FEZ2, SP140, JOSD1, ZNF334, TDP2, GUSB, ACVR1, NET1, MRPS7, LNP1, NXPE3, TBC1D30, SCUBE3,
NEURL4, ZNF860, KBTBD6, ZNF620, VPS8, RBM14, RPL29, FAM174B, CMPK1, ZBTB7C, PIK3C2B, NEK2, RSPO1, RSPH3, ACLY, UBA52, TBCCD1, MYO1B, HNRNPL, HMGN3, SINHCAF, PDIA5, FLVCR1, PPP1R12C, PPP1R14D,
VPS29, AEBP2, PEAK1, CDK18, ACOT8, TBC1D10B, CDHR3, NR2C2, SRGAP2, SLC12A8, SHC1, CPNE7, ANGEL1, MRPL42, XRCC5, CD300LG, CEP135, PTBP2, TLK1, BPNT1, BLTP2, MSH5, TNFAIP8, BRD3OS, SIDT2,
LRRC28, LARP4, ELMOD2, GNAI3, BCL2L13, ATP9A, MEIS3, CHD2, SIRT1, BAZ1A, PDE7A, CLDN23, GSK3B, SEC11A, SMIM15, PARG, VWA5A, IKZF2, SRSF10, ZMYM3, DMWD, WDR7, PBX4, VEZT, TSG101,
EFHC1, SULT2B1, PPM1B, MYD88, GZMK, FAM234B, CGNL1, RPL11, GET4, ABHD18, LGALS8, SNX29, EMP2, KEAP1, MINDY1, RPL37, GINS3, COL25A1, HAVCR2, TCEANC, HTR3D, MED12, FAM120AOS, ZBTB3, SLC4A2,
CEP78, TRIAP1, CNEP1R1, ERGIC1, TRPS1, TNNT1, NXNL2, PSMB2, PRKCZ, CRTC2, ZNF513, CLCN3, DHFR2, SERPINI1, DGKA, C19orf12, FAM107B, ADAM28, MRPL15, ANKHD1-EIF4EBP3, MATR3, POPDC1, PHAF1, MIS18BP1, ABCA10,
EPM2A, TENT4A, PPIC, FBXW11, IL32, MTFR2, ZNF536, FYN, IGFL4, HAPLN1, AS3MT, SLC25A40, CEP89, CREB3L1, RHOBTB3, RSBN1, PPM1H, KCTD4, TTC17, ARRDC4, ENO1, LAMB3, CDK12, SLC30A4, SMARCC2,
GFM2, NFKBID, KIF5B, YARS1, FABP3, ASPM, NUAK1, COQ9, ELN, CHN1, PUS10, PIGBOS1, APC, CARD16, TARBP1, YTHDC1, KCTD15, INTS14, DNAAF19, NOAZFP, STMN4, DNAJB14, FSAF1, ZHX1, F5,
CD300LD, ARPC4, GATB, UBQLN2, ACBD3, ALDH1B1, RPP40, WASL, FAM9B, KNL1, GRB2, TAS1R1, ANKRD29, CLCN7, GYS1, KLHDC10, REXO5, FAM111A, CSTF1, NOS3, RBM27, HDGFL2, SF3B3, NXF1, BLCAP,
PSME4, MICAL2, CNBD2, RICTOR, CYTH1, TSC22D4, WRAP53, WDFY2, SNX12, VWA8, NOS2, ATP6V0A1, NCOR1, SLC22A23, KLC1, ZBTB11, SEMA6D, FGF1, SPTSSB, DDX18, VPS41, SHISA5, EHBP1L1, LMCD1, MCM3AP,
LENG1, CCNB1IP1, PRRG1, DPAGT1, PDZD2, MT-ND4L, GOSR1, MACC1, KCNJ5, GLO1, IQCK, LIMA1, NSMF, WDR77, FPGT, OAZ3, SLC25A36, CCNG1, TUBB, HRH1, DZIP1L, ATP5F1B, RAD51AP2, PIGA, NOG,
PRKCI, CDC123, FBXL19, RARS2, VWA3A, MAP3K21, ATG3, CEP70, RREB1, RMDN1, RPL15, UCP2, NCLN, ALKBH1, NDUFV2, TTI1, BBOF1, CDKN2AIP, CLYBL, TAP2, AKAP13, MSLNL, POLRMT, CITED4, ADAP1,
MGAT1, ACTN1, MOCS2, DRC3, HNRNPF, USP36, ABTB3, LBR, ERI1, COQ5, OLA1, MYC, TMEM67, DDX41, LTBP3, PRCC, PRELID1, SRGAP3, NOS1AP, IDI1, LRRIQ3, SYNCRIP, SYNJ1, BCAP29, MRPL22,
DAZAP2, DDX56, DICER1, CFAP418, TBC1D20, RND3, TCF7L2, ODR4, ARL6IP5, C2CD2L, GEMIN8, WNK3, TAF4B, CCSAP, MOB3B, PPIL3, ZNF81, APPL2, PPM1L, THAP9, KDM1A, CHEK1, AKAP19, SVIL, ABLIM1,
KCNK3, TDRD9, CARHSP1, DPCD, TATDN3, PRR19, NDUFAF1, NUP43, CABLES1, LGALS3BP, SP3, SLC37A2, FAM149B1, OSBP, ZC3HC1, TRABD2A, CCDC24, ZNF711, IPO8, N4BP1, PATL2, PRMT1, TRAF1, TSKS, MARK3,
EMC9, SENP1, AQR, MFF, ZSWIM1, MNS1, PRMT9, B2M, CCT5, PRTG, KCNB1, ANTXR2, SP8, SUGCT, ITPRID2, DUS3L, ETFDH, IFNA1, TBC1D1, SAMD4A, CTSS, PPP4R3B, TMEM87A, IL15RA, NSD2,
CA8, RBM42, RBM41, ALDH7A1, C2CD5, ZNF641, MAP2K5, NOP9, SLC25A11, WDFY1, HIP1R, RETREG3, ATP6V1G1, TRIM2, CCDC27, IL4R, PLXDC2, TRIP10, SMAP2, ACTA2, SFN, ZNF227, OSTN, SNX25, PSMD14,
ARMCX3, INTS4, PLXNA3, WDR25, BCL2L12, CCDC77, SQSTM1, MIA3, TSEN15, RBM4, ZFYVE27, SLC9A5, SPRED1, DLC1, KIAA1958, INPP4B, NDP, SDHB, DNAH12, PDE6H, TIGD1, CAPN3, GSDMD, GCNT2, TMEM60,
APOL1, TSACC, RAG2, SMAD2, CASZ1, ALG3, NUCB1, PLK4, PAAF1, PGAP1, NIBAN1, IL1R1, PRKD3, WDR18, CASP2, GTPBP1, SFRP5, SMPD4, GNG5, ALKBH2, IGSF3, ACBD7, PCM1, TIMMDC1, IRX3,
ZNF487, SACM1L, PDK2, TMA7, NEK5, PITX1, KHDC4, EPB41L5, MYBPC1, SLC38A2, PATJ, STON2, RAB14, RPH3AL, CELF3, ARMC9, TTF1, ANKRD23, PLSCR1, B3GAT2, ANGPTL1, UQCC6, FLCN, PRMT5, EXTL2,
CCN3, PSD3, ARMH1, AAAS, DDX39A, MAML3, LCP2, CDK2, DHX33, NRP2, ZNF398, R3HDM2, MYCL, TEAD1, STAG2, STAMBPL1, POLG, MTX3, GLUL, SUPT4H1, SAMD5, TADA3, ADIPOR2, LTN1, HSPA9,
TSLIG3A, SP7, URGCP, PIGP, RNASEH2B, PSMD8, FGF9, RNASEL, CCDC121, SMYD4, EFNA1, BAG4, TSPAN31, DARS1, LGI3, ITGB1BP1, SH2D2A, TMCO4, HERC6, GAS1, ETV6, GLRX5, GLOD4, SPATA4, WSB1,
CXCL11, ZNF791, PPFIA1, ARB2A, CD177, PPARG, APOL2, USP27X, HOXD1, UQCRC2, HIF1A, TERF1, PPHLN1, SYPL1, RNF220, METTL17, EXPH5, SHANK1, PTPN9, TMEM245, NSD3, KYAT3, PHYKPL, TRIM35, FAF2,
PRKCH, THSD4, SRPK2, FKBP4, TDRD7, RABL3, SELENOS, EIF5A, LYPD5, USP25, ADIPOR1, HARS2, CSNK1G3, PBX1, LRFN3, ZNF500, COL7A1, ASTE1, HSP90AB1, KDM4B, UCP3, ARPP19, SLC7A6, GVQW3, RAD54L,
GTF2B, PML, LRRC7, COL8A1, KDM5A, PARPBP, PUM1, NAIF1, KHSRP, DDHD2, LPAR1, C11orf98, LHFPL6, DOK4, CAPN12, EMC3, LY75, C11orf91, CLDN6, FNBP4, RB1CC1, NADSYN1, ECD, CENPF, SPART,
CBX5, NFE2L2, ADI1, BATF3, PPP3R1, STAT3, ALDH6A1, DIDO1, IRF3, ZNF217, NNMT, MAGI2, ANGEL2, RHOBTB2, LZIC, OXA1L, DOHH, TOMM7, ATP5F1D, SAFB, TMEM248, APOBEC3G, SYT14, PIP5KL1, SASH1,
YTHDF3, IQGAP3, PEX19, KLK2, MT-ND4, SSBP1, TASOR2, TNPO2, C11orf96, ZNF783, UBE2Z, SLC38A7, SCAP, NCAM1, UBL3, APOBEC3F, SECISBP2, AKAP8L, EIF2B5, YIPF5, LRRC17, RNF44, DRC9, OR51E1, BOP1,
RBBP4, ROR2, RARG, NSUN3, IRX4, MPND, NEO1, ARL14EP, HACE1, PIGW, MTA3, MAP3K13, LATS1, HESX1, CCDC192, CCDC51, TCF12, ATP5MC2, COA6, TTYH1, CENPQ, BICRA, TGFBR3, ENOPH1, HNRNPH1,
PEX26, COX5A, SKP1, TP53I3, ZNF169, BACH1, ENTREP3, TMEM256-PLSCR3, SRGAP2C, SNPH, MBNL2, C21orf91, RAPGEF6, STX19, TUT4, FKBP2, AGAP1, MSI1, RIMKLB, EPC2, TBC1D4, LRP4, ASB7, CDK1, DTD1,
TBC1D8, SLC35B3, SMTN, MCM10, TLCD3B, POLH, UBP1, FOXP1, MRPL10, HIPK1, FSTL5, PAPOLA, MTUS1, RPL13A, CD70, WRN, HSP90B1, OR7G3, ISG20L2, ABHD13, FXYD5, TRIM69, MACF1, NBEA, HOXB7,
PISD, AK2, SMIM10L2B, YIPF1, ADGRV1, MEMO1, BTN3A1, TAF1D, C1QL1, SCAF11, SERPINF2, CSGALNACT1, PSMC5, QKI, NFKBIL1, TLCD1, RAB39A, ESCO2, ZGPAT, MIEN1, TRIP11, ADGRA3, VWA7, TNFRSF1B, PKM,
MICOS10, ARL3, HEY2, OTUD4, RPL23, LIMK1, ARHGEF7, ZNF468, SNRPC, CFAP20, HEATR6, TGIF1, SEC14L1, RGS16, CLUL1, SCCPDH, SIL1, TMEM41A, NBPF11, DIAPH2, DNAL1, NDRG4, OSBPL1A, WDR36, XKR9,
PSME3, RUMY1, TBCE, SLC39A9, CLOCK, CSNK1G1, ELAVL2, NCAPH, TMEM200B, LYSMD1, WWC2, AKT3, HNRNPU, PRPSAP2, ZNF117, UROD, BICRAL, SP100, MBNL1, TMEM106C, NMNAT2, SLC26A11, PRKAA2, SEC63, TVP23B,
ERGIC3, MAML2, ABCA3, PARP2, TNKS2, TMEM91, PTMS, SRP72, PSMC3IP, KAT6A, MAML1, SLC25A6, BCORL1, TMEM25, LMNTD1, ZNF282, PPP1R10, FYTTD1, WDR87, RAB28, AGPAT5, NRG4, FOXJ1, TTC39C, ZNF45,
EPHA7, SPIRE1, SAP30L, ZNF10, HOXB4, NFXL1, POLR1H, RUSC1, SLN, SPATS2, ANKFY1, MPLKIP, LRRC1, NSUN6, SURF6, NOL9, SECISBP2L, RFC1, VEZF1, HMBS, ZNF83, EPCAM, TBCA, ARAP1, SUSD5,
SEC23A, VSTM2A, CPEB3, BCL11A, MON1B, MPPED2, ATP6V1B2, ENTPD6, KPNA4, GPR108, KCND2, MTHFD2, CCPG1, MRPS16, XTBD1, TPD52, NTRK3, GMNC, MAN2A1, PRADC1, MT-ND1, RNF182, MED8, AFAP1, TMEM144,
MRPS15, CEP250, BZW2, USP34, SKIL, KYAT1, SAV1, FHIT, RFWD3, ANO6, RBM7, PPP4R4, DMXL1, RBM19, ZFTRAF1, CFTR, MAP4, PRKCQ, CNDP2, HLA-A, RNASEK-C17orf49, SNX15, OAZ1, RBMX, GAS7,
DMXL2, FAM149A, TMCC3, MYG1, CREBZF, PHF3, POLDIP2, LACC1, DAXX, ETHE1, SLC8B1, UBFD1, ERBB2, BASP1, DUSP10, DDX21, VAV3, SMIM26, MEF2C, SPINK5, SENP3-EIF4A1, ATP6V0D1, METTL4, RPL17-C18orf32, BCO1,
CUTA, GNAS, MTREX, ROR1, TOMM40, PMVK, DCLRE1A, CPEB4, SLC16A11, OST4, TJP1, SLC7A5, PAFAH1B3, KMT2B, KCTD20, GMPR, PABPN1, HSD17B11, POU6F1, GALNT10, PSMA2, ATXN2L, PFDN2, CDC20, GOLM2,
PITPNC1, RAB10, ZDHHC14, PITX3, PIK3R1, RNASEH1, ACOT13, ADCYAP1, TMED1, KIAA1586, TRIML2, SEMA4B, STN1, TRAF4, HELB, PLGRKT, TRAF2, RBM47, MAST4, SYTL4, LCMT2, ROPN1L, FAM47E, ZNF8, ADARB1,
RBM8A, SF3B5, HLTF, VPS9D1, ANXA11, FXYD2, RMI2, FBXO16, SCNN1B, FBXO33, PGAP2, NOL4, LRIG3, ZNF865, C6orf62, TMPRSS4, PRCP, ZNF557, GSR, TXLNB, SLITRK3, CDCA7L, STX6, INSL6, CNOT9,
PRMT7, ZC3HAV1L, RGS8, ARID3A, TSC22D1, PSMC2, PIGK, DCAKD, NUP107, SDHC, ARL1, ZNF790, COX14, MRPL37, NHLRC1, TLE6, NOP58, GARRE1, HOOK2, CCDC171, TET3, LYST, COPS2, GZF1, HMG20A,
HSPA5, MAGI3, PELO, ZNF18, SUCO, DHX57, HCST, TTC21A, MARK4, CEP112, SNX4, AIMP1, CASD1, SYNJ2BP, NDUFS2, EML2, STXBP2, DNHD1, MUC1, BCAR3, CYP2B6, NCDN, SREBF2, DYRK1A, SLC39A11,
NPHP1, RAB9A, PLIN3, ST6GALNAC5, C17orf75, ZSWIM3, VEPH1, CD274, MALT1, BAZ2B, RASGRP3, ALDH3A1, CRYM, MIS12, INTS2, SLCO5A1, SLC1A3, TIPIN, CDCA3, CPA5, CPNE4, MARCHF5, GALK2, IL15, OBI1,
RSRP1, NME2, TMEM39A, DOCK9, ADNP2, CLEC20A, DENND5A, PACRGL, COQ2, DZIP3, PREX1, SHOC2, EMC1, ANKIB1, RBFOX2, CD82, MCRIP2, IMPA1, PTPN13, DYNC2H1, BYSL, TGIF2, MBLAC2, RBM34, ZNF830,
ZFC3H1, RIF1, AMPD2, AGPAT4, TMEM79, FBXO34, H2AZ2, CD68, PCDHGC3, NFKBIB, EPHB1, GRAMD1A, ENTPD7, MTMR2, JUND, SLC7A6OS, PTCD3, TOX4, CHD1, SDHAF1, SASS6, EEF1A1, LIMS2, HECTD2, HIPK2,
ANKRD28, PMP22, B4GALT3, C2CD3, PRSS22, BTN3A3, RSPO3, IFT22, SRCIN1, BORCS5, TBC1D5, RECQL, METTL18, BLM, MTAP, TRDMT1, CFL2, PNKP, SEMA3E, REXO4, CSNK2A1, GRM8, CCP110, RPAP2, PUS7L,
TMTC2, ACSBG1, ZNF350, WBP4, TP53, PLPP3, ATL3, DIS3L2, NDUFB8, FUNDC2, NF2, OLR1, TMEM170A, ZFP64, NMNAT1, TBC1D22A, IL11, SPTA1, GJA1, IGFL2, RAB26, WWOX, MED29, MPZL3, DNM2,
CKS1B, NME7, CCAR1, MGAT4A, TRIM5, PECR, POLB, PLEKHA6, SLC9B1, MRPL17

Transcription factor: PRDM1 (PR/SET domain 1)
